GO term: nucleotide-excision repair, DNA damage recognition
Species: Mus musculus
Database: Gene Ontology annotations
Description: The identification of lesions in DNA, such as pyrimidine-dimers, intrastrand cross-links, and bulky adducts. The wide range of substrate specificity suggests the repair complex recognizes distortions in the DNA helix.
Identifier: GO:0000715
Parent terms: is a chromosome organization; part of nucleotide-excision repair
Aspect: biological process
Evidence codes: IBA biological aspect of ancestor

Genes annotated directly (1):
- Xpa (xeroderma pigmentosum, complementation group A): involved in, IBA
